Transcription factor: OSR2 (odd-skipped related transciption factor 2)
Species: Homo sapiens
Database: ChEA3 tissue library, upper GI
Content: genes co-expressed with the factor in samples of this tissue

Co-expressed genes (300):
RP11-560I19.2, RP11-667F9.1, AC108059.1, NPFFR2, IGHV3-73, RPL26P30, CTD-2014B16.2, ONECUT1, GALNT8, PPP1R36, MCF2, RP11-615I16.1, RP4-604A21.1, PACRG, SSX2, RP11-44F14.1, AC093107.7, SLC12A1, RP11-234N17.1, RFPL3S, TFAP2B, ACTMAP, FER1L5, RP11-159J3.1, C2orf69,
RP11-248J23.5, PIGBOS1, NRAP, CUL2, NPTX1, CCDC163, C10orf53, YWHAEP7, ADORA2A, NUDT7, SLC35G1, SSX2B, KASH5, SLC30A9, IMPG2, TEKT3, GRIA1, AC090154.1, CTD-2090I13.3, ZFX, RAB5A, RPL21P119, ALG14, BTBD10P2, NUDT8,
TLNRD1, GPR135, HCFC1R1, MYPN, FUOM, SNRPD3, MRM2, TPST1, CTD-2192J16.20, KIAA0825, MYPOP, DENND2D, CTB-50L17.10, LORICRIN, SLC30A3, QPCTL, GLI4, LNPK, GRIK3, AP000568.2, APLNR, LRMDA, MCOLN3, CNOT10, HMGB3,
PPP1R2B, FTH1P8, CYP21A2, PLEKHA8, TRIM71, CCDC9B, RP11-599B13.6, ZNF551, RALGPS1, NMI, PLEKHG1, DCAF8L2, RP11-7F17.1, SGO2, TNRC18P3, THAP1, RP11-10G12.1, CCER2, TXNDC2, EML1, ID4, AC008686.1, HTR7, PLAC9, ANKRD44,
SOX6, RP1-130L23.1, STOML2, PLCL1, FNDC1, ETFRF1, MANBAL, RP11-407P2.1, THAP6, CFL2, LGALS1, ZNF706, TEDC2, RP1-181J22.1, NSUN4, ZNF19, MRPL28, SRPX, PLCZ1, MAP3K13, CTBP2, LAMTOR2, AC022210.2, SLC66A3, OGN,
SPARC, DUSP18, ZNG1C, KLK2, PCLAF, NDUFB4P11, NBR2, MTND6P4, RPS27P23, SAMD13, LRTM3, SMARCE1P2, C11orf71, TIPE3, AC073055.2, USP9YP3, MTND4P15, PFDN5, MTCO1P2, NTM, PIGH, SLC5A1, RP11-91I11.1, OR7A17, ZNF564,
SPATS2L, EPM2A, ADAMTS14, SESN3, TOMM22P5, HPCA, RP4-800M22.1, RP11-385D13.1, BABAM2, PINLYP, PDE7B, NR4A2, CIDECP1, IKBKG, MZT2B, EPC1, AC027612.6, EIF3K, TEX2, MARCKSL1P2, KRT26, CCNB3, RHNO1, IYD, COX6C,
PCDHGA8, ZBTB3, BCS1L, CCT6B, NTRK2, EVI5L, AC004980.9, MTCO1P22, TUBB4AP1, TRUB1, PLPP6, UPF3B, INSIG2, NPRL2, RBM28, ROR1, ZBTB18, SLC2A4RG, MBIP, GS1-111G14.1, LRFN4, GLT8D1, COL1A1, SLC7A9, ARHGAP24,
BARD1, RP11-872D17.8, REV3L, SAP18, AC016577.1, BCDIN3D, NUDCD2, FIBP, COL1A2, SLC35D2, EXD1, C21orf58, NFIA, PLCXD2, TREML2, SSB, GMEB2, HNRNPA0, NOP10, RP11-468E2.2, RBM43, STC1, AC079248.1, PPP3CB, AC019109.1,
RBKS, FBXL12, ZNF204P, RP11-950K24.2, ZNF441, NCKIPSD, RP11-402K9.1, WDR33, BICRA, WDR20, CTD-2651C21.3, TYRP1, RUNX1T1, RP1-121G13.3, ROPN1L, FMN2, RP11-461G12.2, DNPH1, VSTM4, CTD-2651B20.5, AC098614.2, FAU, RP11-43F13.1, SLC37A3, KAAG1,
HMGN2P4, SNRPD1, BEND3P1, CDKN1B, PCCA, MORF4L2, TTF1, OSCAR, PSMG4, PUS3, GABRA2, LTB4R2, BNIP3P28, USP13, UQCRQ, PSMA7, VIM, PCOLCE, ZNF470, MTCYBP18, SNRPG, FOXP2, AIMP1, COX7A1, TMEM208,
IFT52, RP11-423E7.1, CRTC1, TFAP4, DYNC1LI1, DLK1, FASTK, LMO4, RPL36AP48, PGPEP1L, EBPL, ARL6IP1, TPSG1, RP1-217P22.2, AC118758.1, UBE2D1, ROGDI, G2E3, FBXL2, UBAC2, THBS3, SHARPIN, PHPT1, TMBIM4, POC5
